Gene list: regulation of myoblast fusion
Species: Homo sapiens
Database: Harmonizome dataset GO Biological Process Annotations 2023
Description: Any process that modulates the frequency, rate or extent of myoblast fusion. (Gene Ontology, GO_1901739)
Link: http://amigo.geneontology.org/amigo/term/GO_1901739
Set type: biological process
Association: gene-biological process associations from curated gene annotations
Measurement: association by literature curation

Genes (14):
ADGRB1 CD53 CFLAR EHD1 EHD2 FLOT1 IL4 MAPK14 MYOD1 MYOG PLEKHO1 RIPOR2 SCGB3A1 TMEM182
